ubiquitin-like ligase-substrate adaptor activity
Saccharomyces cerevisiae S288C, Gene Ontology annotations

The binding activity of a molecule that brings together a ubiquitin-like ligase (including ubiquitin ligase and UFM1 ligase) and its substrate. Usually mediated by F-box BTB/POZ domain proteins.

Identifier: GO:1990756
Synonyms: protein binding, bridging involved in substrate recognition for ubiquitination; ubiquitin ligase substrate adaptor
Parent terms: is a enzyme-substrate adaptor activity
Aspect: molecular function
Evidence codes: IBA biological aspect of ancestor; IDA direct assay; IEA electronic annotation; IMP mutant phenotype; IPI physical interaction

Genes annotated directly (5):
- MET30 (ubiquitin-binding SDF ubiquitin ligase complex subunit MET30): enables, IDA (has input ATG9; part of SCF-dependent proteasomal ubiquitin-dependent protein catabolic process; part of SCF ubiquitin ligase complex; negatively regulates autophagosome assembly; positively regulates protein polyubiquitination) PMID:33443148; IBA; IEA
- RCR2 (Rcr2p): enables, IPI with RSP5 (part of protein localization to vacuole; occurs in fungal-type vacuole) PMID:32421152
- RCR1 (Rcr1p): enables, IPI with CHS3, RSP5 (part of protein ubiquitination; part of protein localization to plasma membrane; occurs in plasma membrane) PMID:32421152
- EAR1 (Ear1p): enables, IMP (part of protein transport to vacuole involved in ubiquitin-dependent protein catabolic process via the multivesicular body sorting pathway) PMID:30361468; IBA
- SSH4 (Ssh4p): enables, IMP (part of protein transport to vacuole involved in ubiquitin-dependent protein catabolic process via the multivesicular body sorting pathway) PMID:30361468; IBA

Genes annotated directly: enables, IBA (5):
- HRT3 (SCF ubiquitin ligase complex subunit HRT3)
- MFB1 (Mfb1p)
- RAD28 (Rad28p)
- RAD7 (UV-damaged DNA-binding protein RAD7)
- UFO1 (SCF ubiquitin ligase complex subunit UFO1)
